# PMC7339231-JCMM-24-7214.nxml--Down Regulated microRNAs

Organism: Homo sapiens
Source: Enrichr library Rummagene signatures
Set type: gene sets mined from supplementary tables of open-access papers
Resource: https://rummagene.com/

Labelled down (49):
- GRB2 (growth factor receptor bound protein 2)
- UHRF1 (ubiquitin like with PHD and ring finger domains 1)
- ROCK2 (Rho associated coiled-coil containing protein kinase 2)
- ZNRD2 (zinc ribbon domain containing 2)
- MTDH (metadherin)
- SMYD3 (SET and MYND domain containing 3)
- LAMC1 (laminin subunit gamma 1)
- ABHD5 (abhydrolase domain containing 5, lysophosphatidic acid acyltransferase)
- PIK3CA (phosphatidylinositol-4,5-bisphosphate 3-kinase catalytic subunit alpha)
- PRRX1 (paired related homeobox 1)
- SYCP1 (synaptonemal complex protein 1)
- AKT2 (AKT serine/threonine kinase 2)
- RAP2A (RAP2A, member of RAS oncogene family)
- CBL (Cbl proto-oncogene)
- CDK2 (cyclin dependent kinase 2)
- RRAS (RAS related)
- CDK4 (cyclin dependent kinase 4)
- ROCK1 (Rho associated coiled-coil containing protein kinase 1)
- SIRT1 (sirtuin 1)
- CAV1 (caveolin 1)
- VAMP3 (vesicle associated membrane protein 3)
- SOS1 (SOS Ras/Rac guanine nucleotide exchange factor 1)
- AMOTL1 (angiomotin like 1)
- CD151 (CD151 molecule (Raph blood group))
- NR3C1 (nuclear receptor subfamily 3 group C member 1)
- MTPN (myotrophin)
- B4GALT1 (beta-1,4-galactosyltransferase 1)
- IGF1R (insulin like growth factor 1 receptor)
- RHOG (ras homolog family member G)
- PPP1R13L (protein phosphatase 1 regulatory subunit 13 like)
- CDH2 (cadherin 2)
- PTBP1 (polypyrimidine tract binding protein 1)
- FLOT1 (flotillin 1)
- SART3 (spliceosome associated factor 3, U4/U6 recycling protein)
- MFGE8 (milk fat globule EGF and factor V/VIII domain containing)
- PEA15 (proliferation and apoptosis adaptor protein 15)
- MTOR (mechanistic target of rapamycin kinase)
- SLC16A1 (solute carrier family 16 member 1)
- ARID3A (AT-rich interaction domain 3A)
- EFNB1 (ephrin B1)
- PTBP2 (polypyrimidine tract binding protein 2)
- MAPK14 (mitogen-activated protein kinase 14)
- VIM (vimentin)
- HNRNPA2B1 (heterogeneous nuclear ribonucleoprotein A2/B1)
- ITGB1 (integrin subunit beta 1)
- CDK6 (cyclin dependent kinase 6)
- HMGA1 (high mobility group AT-hook 1)
- STAT3 (signal transducer and activator of transcription 3)
- IQGAP1 (IQ motif containing GTPase activating protein 1)

Study: PMC7339231
